Hyperphenylalaninaemia
Homo sapiens, Harmonizome dataset DisGeNET Gene-Disease Associations

disease cluster belonging to disease group metabolic (Genetic Association Database)

Link: https://www.disgenet.org/browser/0/1/0/C0751435
Set type: disease
Association: gene-disease associations curated from genetic association studies
Measurement: genetic association by data aggregation from genome-wide association and other genetic association studies

Genes (33):
- GPX3 (glutathione peroxidase 3)
- NIF3L1 (NGG1 interacting factor 3 like 1)
- PAH (phenylalanine hydroxylase)
- COL1A1 (collagen type I alpha 1 chain)
- LAT (linker for activation of T cells)
- GCH1 (GTP cyclohydrolase 1)
- EDN1 (endothelin 1)
- LRIT1 (leucine rich repeat, Ig-like and transmembrane domains 1)
- QDPR (quinoid dihydropteridine reductase)
- DHFR (dihydrofolate reductase)
- PTS (6-pyruvoyltetrahydropterin synthase)
- MFN1 (mitofusin 1)
- EGLN3 (egl-9 family hypoxia inducible factor 3)
- OGDH (oxoglutarate dehydrogenase)
- SLC7A5 (solute carrier family 7 member 5)
- HSPA4 (heat shock protein family A (Hsp70) member 4)
- PDSS1 (decaprenyl diphosphate synthase subunit 1)
- SPR (sepiapterin reductase)
- EGLN2 (egl-9 family hypoxia inducible factor 2)
- EGLN1 (egl-9 family hypoxia inducible factor 1)
- DECR1 (2,4-dienoyl-CoA reductase 1)
- TH (tyrosine hydroxylase)
- HPD (4-hydroxyphenylpyruvate dioxygenase)
- DNAJC12 (DnaJ heat shock protein family (Hsp40) member C12)
- PAM (peptidylglycine alpha-amidating monooxygenase)
- SHCBP1 (SHC binding and spindle associated 1)
- PHC1 (polyhomeotic homolog 1)
- HNF1A (HNF1 homeobox A)
- AGT (angiotensinogen)
- TPH2 (tryptophan hydroxylase 2)
- CACNA1A (calcium voltage-gated channel subunit alpha1 A)
- PCBD1 (pterin-4 alpha-carbinolamine dehydratase 1)
- PHC2 (polyhomeotic homolog 2)
